Organism: Caenorhabditis elegans
Source: WormEnrichr library GO Biological Process AutoRIF
Set type: genes linked to the term through PubMed papers that mention both

Genes (66):
- lin-28 (Protein lin-28)
- unc-6 (Netrin unc-6)
- egl-46 (Transcription factor egl-46)
- unc-73 (CRAL-TRIO domain-containing protein;DH domain-containing protein;Rho guanine nucleotide exchange factor 26;Triple functional domain protein)
- madd-4 (Protein madd-4)
- mab-3 (Protein male abnormal 3)
- ham-1 (Stork-head box protein ham-1)
- bar-1 (Beta-catenin/armadillo-related protein 1)
- vang-1 (Vang-like protein)
- unc-30 (Homeobox domain-containing protein;Homeobox protein unc-30)
- cyh-1 (Cyclin-H)
- fsn-1 (F-box/SPRY domain-containing protein 1)
- dma-1 (LRRCT domain-containing protein)
- sox-2 (HMG box domain-containing protein;Transcription factor sox-2)
- rib-2 (Exostosin-like-3 homolog)
- lin-17 (Frizzled-4)
- ceh-13 (Homeobox protein ceh-13)
- unc-3 (Transcription factor unc-3)
- max-2 (Serine/threonine-protein kinase max-2;non-specific serine/threonine protein kinase)
- aak-2 (5'-AMP-activated protein kinase catalytic subunit alpha-2)
- sup-26 (RRM domain-containing protein)
- egl-20 (Protein Wnt)
- ngn-1 (Helix-loop-helix protein ngn-1)
- pal-1 (Homeobox protein pal-1)
- unc-4 (Homeobox protein unc-4)
- rsy-1 (Arginine/serine-rich protein PNISR)
- egl-5 (Homeobox protein egl-5)
- nhr-67 (Nuclear hormone receptor family member nhr-67)
- prkl-1 (LIM zinc-binding domain-containing protein)
- unc-86 (Transcription factor unc-86)
- daf-16 (Forkhead box protein O)
- lig-4 (DNA ligase IV)
- lsy-22 (STI1 domain-containing protein)
- age-1 (Phosphatidylinositol 3-kinase age-1)
- unc-37 (Transcription factor unc-37)
- mec-3 (Mechanosensory protein 3)
- dpy-22 (Mediator of RNA polymerase II transcription subunit 12)
- pag-3 (Zinc finger protein GFI1 homolog pag-3)
- anc-1 (Calponin-homology (CH) domain-containing protein;KASH domain-containing protein;Nuclear anchorage protein 1)
- F15E6.3 (Glycine-rich cell wall structural protein)
- F46C5.9 (WD_REPEATS_REGION domain-containing protein)
- dsh-1 (DiSHevelled related)
- klp-11 (Kinesin-like protein)
- lin-44 (Abnormal cell lineage protein 44)
- die-1 (C2H2-type domain-containing protein)
- lin-32 (Protein lin-32)
- cfi-1 (AT-rich interactive domain-containing protein cfi-1)
- unc-116 (Kinesin heavy chain)
- enu-3.1 (ENhancer of Uncoordination)
- sir-2.1 (NAD-dependent protein deacetylase sir-2.1)
- cwn-1 (Protein Wnt-1)
- lin-11 (Protein lin-11)
- cwn-2 (Protein Wnt-2)
- daf-2 (Insulin-like receptor subunit beta;Protein kinase domain-containing protein;receptor protein-tyrosine kinase)
- sel-12 (Presenilin sel-12)
- ceh-36 (Homeobox protein ceh-36)
- unc-55 (Nuclear hormone receptor unc-55)
- ref-1 (Regulator of fusion ref-1)
- rpm-1 (E3 ubiquitin-protein ligase rpm-1)
- mec-7 (Tubulin beta-1 chain)
- rab-10 (Ras-related protein Rab-10)
- ttx-3 (LIM/homeobox protein ttx-3)
- unc-62 (Homeobox protein unc-62)
- mig-1 (Frizzled-4)
- unc-5 (Netrin receptor unc-5)
- vab-3 (Paired box protein 6 homolog)

Set: regulation of neurogenesis (GO:0050767)
